Organism: Xenopus laevis
Source: Gene Ontology annotations
Aspect: biological process
Evidence codes: IEA electronic annotation; ISS sequence or structural similarity

Genes annotated directly (3):
- gnpat.S (glyceronephosphate O-acyltransferase S homeolog): acts upstream of or within, IEA
- far1.L (fatty acyl-CoA reductase 1 L homeolog): acts upstream of or within, ISS
- agps.L (alkylglycerone phosphate synthase L homeolog): acts upstream of or within, IEA

GO term: ether lipid biosynthetic process
The chemical reactions and pathways resulting in the formation of ether lipids, lipids that contain (normally) one lipid alcohol in ether linkage to one of the carbon atoms (normally C-1) of glycerol.
Identifier: GO:0008611
Synonyms: ether lipid anabolism; ether lipid biosynthesis; ether lipid formation; ether lipid synthesis
Parent terms: is a lipid biosynthetic process; is a ether lipid metabolic process; is a glycerol ether biosynthetic process
